Organism: Homo sapiens
Source: Harmonizome dataset CTD Gene-Chemical Interactions
Set type: chemical
Association: gene-chemical associations by manual literature curation
Measurement: association by literature curation

Genes (8):
- ABHD12 (abhydrolase domain containing 12, lysophospholipase)
- ABHD6 (abhydrolase domain containing 6, acylglycerol lipase)
- DAGLA (diacylglycerol lipase alpha)
- FAAH (fatty acid amide hydrolase)
- MGLL (monoglyceride lipase)
- TNF (tumor necrosis factor)
- TRPV1 (transient receptor potential cation channel subfamily V member 1)
- XDH (xanthine dehydrogenase)

Set: methyl arachidonylfluorophosphonate
Link: http://ctdbase.org/detail.go?type=chem&acc=C104810
